Neurilemmoma
Homo sapiens, DisGeNET, all sources

UMLS: C0027809
Class: Neoplastic Process

Score 0.3 or more (6):
NF2, NF1, AXL, WT1, EED, SUZ12

Score 0.1 to 0.3 (5):
- SMARCB1 (SWI/SNF related BAF chromatin remodeling complex subunit B1)
- SNCA (synuclein alpha)
- LZTR1 (leucine zipper like post translational regulator 1)
- PRKAR1A (protein kinase cAMP-dependent type I regulatory subunit alpha)
- RNF43 (ring finger protein 43)

Score below 0.1, mostly text-mined (182):
KIT, S100A1, S100B, EGFR, RAC1, TP53, VEGFA, AKT1, PDGFRB, GFAP, PMP22, ACTB, BRAF, COX8A, EGF, ERBB2, MBP, MDM2, PIK3CA, PIK3CB, PIK3CD, PIK3CG, HGS, CCND1, BMP2,
CASP1, CD44, CD68, CDKN2A, DCX, FOLH1, NRG1, HTC2, IGF1R, MKI67, MAPK3, MAP2K1, PTEN, SOX10, SPP1, TP73, LATS1, MIB1, ARHGAP24, ABCA2, AKT2, ALDH1A1, ANGPT1, ANGPT2, AREG,
ARR3, ARSA, STS, BID, BMP3, BMP4, BMP5, CASP3, CASP9, CASR, MS4A1, CD34, CDKN2B, VCAN, CTNNA1, CTNNB1, CUX1, CXADR, CYP2E1, DES, DMD, ATN1, CTTN, ENG, ERBB4,
EREG, ETS1, ETV5, F2, F10, FLT1, FOS, MTOR, GAP43, GAS6, GLI1, GSTP1, HARS1, HCLS1, HSPA4, TNC, IGF1, IL2RB, IL6, KDR, KRAS, MPZ, MSH4, MSN, MT-CO2,
MVD, MYOC, NCAM1, NGF, NHS, SERPINE1, PAK1, PRKN, PGR, ABCB1, PLAT, PLG, PRKCD, MAP2K2, PRNP, PTGS2, PTK2, RDX, RET, SCT, SEMA3F, SRSF5, SMS, SPG7, SST,
STAT3, STAT5A, STAT5B, TAFAZZIN, TCF3, TEK, TIE1, NKX2-1, TLE1, TNFRSF1B, TTR, TYR, EZR, VTN, KHSRP, KSR1, ARHGEF7, CD163, ABCG2, DCAF1, NR1I3, TNK2, TRIM13, CXCR6, NES,
LILRB1, PSIP1, RASSF1, WWTR1, LATS2, SIGLEC7, B3GAT1, PYCARD, CD274, ANGPT4, KRT20, ANO1, ACKR3, SEMA6A, SIPA1L2, CXCL16, PDLIM2, MUL1, GSDMD, PDGFD, AZIN2, AGAP2, RSS, CBLL2, DLEU7,
THSD7A, GADL1, MIR210, MIR29A, CXADRP1, POTEF, MTCO2P12
